MP:0004136 abnormal tongue muscle morphology
Mus musculus, Enrichr library MGI Mammalian Phenotype 2017

Set type: genes associated with a phenotype

Genes (11):
Cacna1s, Hoxa3, Dlx5, Stac3, Pax3, Capn6, Hand2, Hoxa2, Hnrnpa1, Pomgnt1, Met
